# abnormal postnatal subventricular zone morphology

Organism: Mus musculus (genes given as human orthologs)
Source: Harmonizome dataset MPO Gene-Phenotype Associations
Set type: phenotype
Association: gene-phenotype associations from phenotyping studies of knockout mice
Measurement: association by various assays depending on phenotype

any structural anomaly of the mitotically active layer of cells surrounding the brain ventricles in the adult that consists of migrating neuroblasts, astrocytes and transitory amplifying progenitor cells (Mammalian Phenotype Ontology, MP_0004275)

Genes (22):
- ARX (aristaless related homeobox)
- CCDC88A (coiled-coil and HOOK domain protein 88A)
- CCKAR (cholecystokinin A receptor)
- CLN3 (CLN3 lysosomal/endosomal transmembrane protein, battenin)
- DAB1 (DAB adaptor protein 1)
- DLG5 (discs large MAGUK scaffold protein 5)
- FOXJ1 (forkhead box J1)
- FZR1 (fizzy and cell division cycle 20 related 1)
- HTT (huntingtin)
- LGALS1 (galectin 1)
- LRP8 (LDL receptor related protein 8)
- MCM2 (minichromosome maintenance complex component 2)
- NCAM1 (neural cell adhesion molecule 1)
- NPY1R (neuropeptide Y receptor Y1)
- NPY2R (neuropeptide Y receptor Y2)
- PAX6 (paired box 6)
- RAB23 (RAB23, member RAS oncogene family)
- RBL1 (RB transcriptional corepressor like 1)
- RELN (reelin)
- SHH (sonic hedgehog signaling molecule)
- VAX1 (ventral anterior homeobox 1)
- ZBTB18 (zinc finger and BTB domain containing 18)

Link: http://www.informatics.jax.org/searches/Phat.cgi?id=MP:0004275
